Organism: Escherichia coli K-12 MG1655
Source: iModulonDB, dataset modulome
Method: independent component analysis of an RNA expression compendium
Expression variance explained: 0.14%

Member genes:
- yhjX (b3547): putative pyruvate transporter [Inorganic ion transport and metabolism]

iModulon: Pyruvate-2 iModulon
Regulator: PyrR
Function: Pyruvate sensing and transport
Category: Carbon Metabolism
Overlap with the known regulon: precision 100%, recall 100%
